Organism: Mus musculus
Source: Gene Ontology annotations
Aspect: biological process
Evidence codes: IDA direct assay; IEA electronic annotation; IMP mutant phenotype; ISO sequence orthology; ISS sequence or structural similarity

Genes annotated directly (10):
- Smad2 (SMAD family member 2): involved in, IEA; ISO
- Tgfb1 (transforming growth factor, beta 1): involved in, ISS; IEA; ISO
- Pmvk (phosphomevalonate kinase): involved in, IEA
- Ccl3 (C-C motif chemokine ligand 3): involved in, ISS
- Tgfbr1 (transforming growth factor, beta receptor I): involved in, IDA PMID:17878231; IEA; ISO
- Fabp1 (fatty acid binding protein 1, liver): acts upstream of or within, IMP PMID:19136665
- F7 (coagulation factor VII): involved in, ISO; IEA
- Vamp2 (vesicle-associated membrane protein 2): involved in, ISO
- Ccr5 (C-C motif chemokine receptor 5): involved in, IEA; ISO
- Tgfbr2 (transforming growth factor, beta receptor II): involved in, IDA PMID:17878231; IEA; ISO

Further genes annotated to more specific terms (16):
Abca1, Ces1a, Ces1e, Ces1f, Cyp7a1, Dag1, Gpld1, Gpr155, Inhba, Inhbb, Lrp6, Mlc1, Nfe2l1, Osbpl7, Ptch1, Smo

GO term: response to cholesterol
Any process that results in a change in state or activity of a cell or an organism (in terms of movement, secretion, enzyme production, gene expression, etc.) as a result of a cholesterol stimulus.
Identifier: GO:0070723
Parent terms: is a response to sterol; is a response to alcohol
Child terms with annotated genes: cellular response to cholesterol (16)
